Organism: Homo sapiens
Source: Harmonizome dataset GO Biological Process Annotations 2023
Set type: biological process
Association: gene-biological process associations from curated gene annotations
Measurement: association by literature curation

Genes (37):
CELF3, CELF4, CIRBP, CLNS1A, DAZAP1, DYRK1A, ERN1, HABP4, HNRNPLL, HSPA1A, NCBP1, NUCLEOLIN, NUP98, PIK3R1, POLR2A, PRDX6, PRMT5, RBM20, RBM22, RBM3, RBMX, RBMXL1, RBMY1A1, RBMY1B, RBMY1E,
RBMY1F, SETX, SF3B4, SLC38A2, SNW1, STH, THRAP3, TRA2A, TRA2B, U2AF2, WDR77, ZPR1

Gene set: positive regulation of RNA splicing
Any process that activates or increases the frequency, rate or extent of RNA splicing. (Gene Ontology, GO_0033120)
Link: http://amigo.geneontology.org/amigo/term/GO_0033120
